Organism: Mus musculus
Source: Gene Ontology annotations
Aspect: biological process
Evidence codes: IEA electronic annotation; ISO sequence orthology

Genes annotated directly (2):
- Nkx2-5 (NK2 homeobox 5): involved in, IEA; ISO
- Zfpm2 (zinc finger protein, multitype 2): involved in, IEA; ISO

Further genes annotated to more specific terms (1):
Chd7

GO term: right ventricular cardiac muscle tissue morphogenesis
The process in which the anatomical structures of the right cardiac ventricle muscle are generated and organized.
Identifier: GO:0003221
Synonyms: right ventricle myocardium morphogenesis
Parent terms: is a ventricular cardiac muscle tissue morphogenesis; part of cardiac right ventricle morphogenesis
Child terms with annotated genes: right ventricular compact myocardium morphogenesis (1)
